Relations of Homo sapiens C8orf17 in MSigDB transcription factor motif sets, through Pathway Commons

C8orf17 has its expression controlled by GFI1; MEIS1; POU2F1; SRF.